Gene list: Kidney - Cortex Male 70-79
Species: Homo sapiens
Database: Enrichr library GTEx Tissues V8 2023
Set type: genes expressed above or below average in a tissue or tissue sample
Resource: https://gtexportal.org/home/

Up-regulated or higher (100):
ACMSD ACY3 AQP2 AQP6 ATP6V0A4 ATP6V0D2 ATP6V1B1 ATP6V1G3 BBOX1 BKGD BSND CDH16 CDH6 CLCNKB CLDN2 CLEC18A CLEC18B CLEC18C CUBN CYP24A1 CYS1 DCDC2 DDC DEFB1 DMRT2
EMX1 FCAMR FMO1 FOXI1 FXYD2 GALNT14 GDF15 GGT1 HAVCR1 HNF1B HOGA1 IL17RB KCNJ1 KCP KIF12 KL LRP2 LYG1 MIOX MT1H NAT8 NPHS1 NPHS2 NYX OR2T10
OR2T35 PAX2 PDZK1 PDZK1IP1 PKHD1 PODXL PRODH2 PTH1R PTH2R PTPRO RBP5 REN RHBG RNF183 SLC12A3 SLC13A1 SLC13A3 SLC16A4 SLC17A1 SLC17A3 SLC22A11 SLC22A12 SLC22A13 SLC22A2 SLC22A24
SLC22A6 SLC22A8 SLC23A3 SLC2A9 SLC34A1 SLC3A1 SLC47A2 SLC4A9 SLC5A10 SLC5A12 SLC5A2 SLC6A13 SLC6A18 SLC7A13 SMIM24 SPP1 TINAG TMEM174 TMEM213 TMEM252 TMEM52B TMEM72 UGT1A9 UGT2B7 UGT3A1
